Organism: Homo sapiens
Source: Harmonizome dataset MiRTarBase microRNA Targets
Set type: microRNA
Association: target gene-microRNA associations from low-throughput or high-throughput microRNA targeting studies
Measurement: association by data aggregation

Genes (1):
- KRAS (KRas proto-oncogene, GTPase)

Gene list: hsa-miR-622
microRNA 622. microRNAs (miRNAs) are short (20-24 nt) non-coding RNAs that are involved in post-transcriptional regulation of gene expression in multicellular organisms by affecting both the stability and translation of mRNAs. miRNAs are transcribed by RNA polymerase II as part of capped and polyadenylated primary transcripts (pri-miRNAs) that can be either protein-coding or non-coding. The primary transcript is cleaved by the Drosha ribonuclease III enzyme to produce an approximately 70-nt stem-loop precursor miRNA (pre-miRNA), which is further cleaved by the cytoplasmic Dicer ribonuclease to generate the mature miRNA and antisense miRNA star (miRNA*) products. The mature miRNA is incorporated into a RNA-induced silencing complex (RISC), which recognizes target mRNAs through imperfect base pairing with the miRNA and most commonly results in translational inhibition or destabilization of the target mRNA. The RefSeq represents the predicted microRNA stem-loop. [provided by RefSeq, Sep 2009] (NCBI Entrez Gene Database, 693207)
Link: http://mirtarbase.mbc.nctu.edu.tw/php/detail.php?mirtid=MIRT006220
